Organism: Xenopus tropicalis
Source: Gene Ontology annotations
Aspect: biological process
Evidence codes: IBA biological aspect of ancestor; IEA electronic annotation

Genes annotated directly (4):
- slc25a15.2 (solute carrier family 25 member 15, gene 2): involved in, IBA
- LOC100495907 (mitochondrial ornithine transporter 1): involved in, IBA
- MGC108450 (MGC108450 protein): involved in, IBA
- slc25a29 (solute carrier family 25 (mitochondrial carnitine/acylcarnitine carrier), member 29): acts upstream of or within, IEA | involved in, IBA

GO term: mitochondrial L-ornithine transmembrane transport
The process in which L-ornithine is transported across a mitochondrial membrane, into or out of the mitochondrion.
Identifier: GO:1990575
Parent terms: is a L-ornithine transmembrane transport; is a mitochondrial transmembrane transport
